# leukocyte differentiation

Organism: Danio rerio
Source: FishEnrichr library Phenotype GeneRIF Predicted zscore
Set type: genes predicted for the term from their co-expression with genes already linked to it

Genes (72):
- aicda (activation induced cytidine deaminase)
- arl6ip1 (ARL6 interacting reticulophagy regulator 1)
- avpr1ab (arginine vasopressin receptor 1Ab)
- bbs1 (Bardet-Biedl syndrome 1)
- calcr (calcitonin receptor)
- cap1 (cyclase associated actin cytoskeleton regulatory protein 1)
- ccm2 (CCM2 scaffold protein)
- cdc14aa (cell division cycle 14Aa)
- cebp1 (CCAAT/enhancer binding protein (C/EBP) 1)
- cebpa (CCAAT enhancer binding protein alpha)
- chrna6 (cholinergic receptor, nicotinic, alpha 6)
- cxcr4b (C-X-C motif chemokine receptor 4b)
- elovl4b (ELOVL fatty acid elongase 4b)
- fadd (Fas associated via death domain)
- fgf5 (fibroblast growth factor 5)
- fli1rs (Fli-1 proto-oncogene, ETS transcription factor-related sequence)
- galr1a (galanin receptor 1a)
- gatd3l (glutamine amidotransferase class 1 domain containing 3, like)
- gfi1ab (growth factor independent 1A transcription repressor b)
- gja10b (gap junction protein alpha 10 b)
- gjd2b (gap junction protein delta 2b)
- gna13b (G protein subunit alpha 13b)
- gnb1a (G protein subunit beta 1a)
- gnb5b (G protein subunit beta 5b)
- gpr84 (G protein-coupled receptor 84)
- grifin (galectin-related inter-fiber protein)
- guca1ab.1 (guanylate cyclase activator 1Ab.1)
- guca1c (guanylate cyclase activator 1C)
- hs3st3l (heparan sulfate (glucosamine) 3-O-sulfotransferase 3-like)
- ifng1r (interferon gamma related)
- inaa (internexin neuronal intermediate filament protein, alpha a)
- lmo2 (LIM domain only 2 (rhombotin-like 1))
- map1b (microtubule-associated protein 1B)
- marchf8 (membrane-associated ring finger (C3HC4) 8)
- mmp25b (matrix metallopeptidase 25b)
- mpx (myeloid-specific peroxidase)
- mstna (myostatin a)
- myd88 (MYD88 innate immune signal transduction adaptor)
- nherf1a (NHERF family PDZ scaffold protein 1a)
- nme2a (NME/NM23 nucleoside diphosphate kinase 2a)
- npsn (nephrosin)
- nqo1 (NAD(P)H dehydrogenase, quinone 1)
- nrl (neural retina leucine zipper)
- nyx (nyctalopin)
- opn1lw1 (opsin 1 (cone pigments), long-wave-sensitive, 1)
- opn1lw2 (opsin 1 (cone pigments), long-wave-sensitive, 2)
- opn1sw2 (opsin 1 (cone pigments), short-wave-sensitive 2)
- opn4.1 (opsin 4.1)
- pax5 (paired box 5)
- ponzr1 (plac8 onzin related protein 1)
- prnpa (prion protein a (Kanno blood group))
- pth4 (parathyroid hormone 4)
- ptmaa (prothymosin alpha a)
- rbp3 (retinol binding protein 3)
- reep6 (receptor accessory protein 6)
- rho (rhodopsin)
- rhol (rhodopsin, like)
- scinlb (scinderin like b)
- sema6d (semaphorin 6D)
- six3b (SIX homeobox 3b)
- six7 (SIX homeobox 7)
- snx5 (sorting nexin 5)
- spi1b (Spi-1 proto-oncogene b)
- syk (spleen tyrosine kinase)
- tbx15 (T-box transcription factor 15)
- tfpi2 (tissue factor pathway inhibitor 2)
- thrb (thyroid hormone receptor beta)
- tnni1a (troponin I type 1a (skeletal, slow))
- unc119a1 (unc-119 lipid binding chaperone a1)
- vhl (von Hippel-Lindau tumor suppressor)
- vsx1 (visual system homeobox 1 homolog, chx10-like)
- wasb (WASP actin nucleation promoting factor b)
